# NONMMUG016662

Organism: Mus musculus
Source: miEAA, NPInter mature

microRNAs (2):
mmu-miR-7a-5p mmu-miR-7b-5p
